GOBP_ARGININE_METABOLIC_PROCESS
Homo sapiens, MSigDB 2026.2.Hs, GO biological process

arginine metabolic process

Exact source: GO:0006525

Members (18):
AGMAT ARG1 ARG2 ART4 ASL ASS1 ATP2B4 CLN3 DDAH1 FH MIR21 NAGS NOS1 NOS2 NOS3 OAT OTC SLC39A8
